GO term: lateral loop
Species: Homo sapiens
Database: Gene Ontology annotations
Description: Non-compact myelin located adjacent to the nodes of Ranvier in a myelin segment. These non-compact regions include cytoplasm from the cell responsible for synthesizing the myelin. Lateral loops are found in the paranodal region adjacent to the nodes of Ranvier, while Schmidt-Lantermann clefts are analogous structures found within the compact myelin internode.
Identifier: GO:0043219
Parent terms: is a cellular anatomical structure; part of myelin sheath
Aspect: cellular component
Evidence codes: IEA electronic annotation; ISS sequence or structural similarity

Genes annotated directly (4):
- PALS1 (protein associated with LIN7 1, MAGUK p55 family member): located in, IEA
- DLG1 (discs large MAGUK scaffold protein 1): located in, IEA
- SIRT2 (sirtuin 2): located in, ISS
- STX4 (syntaxin 4): located in, IEA
